Organism: Mus musculus
Source: miEAA, GO Annotations indirect mature

microRNAs (19):
mmu-miR-204-5p, mmu-miR-3087-3p, mmu-miR-343, mmu-miR-129-1-3p, mmu-miR-1905, mmu-miR-667-3p, mmu-miR-881-3p, mmu-miR-1264-3p, mmu-miR-362-3p, mmu-miR-674-5p, mmu-miR-717, mmu-miR-129-2-3p, mmu-miR-3473d, mmu-miR-3064-5p, mmu-miR-544-5p, mmu-miR-211-5p, mmu-miR-329-3p, mmu-miR-3085-3p, mmu-miR-3097-3p

microRNA set: catechol O-methyltransferase activity (GO:0016206)
